# PMC7553275-ppat.1008851.s008.xlsx-UP aafA Genes overlap-Common To Duodenum And Jejunum And Ileum

Organism: Homo sapiens
Source: Enrichr library Rummagene signatures
Set type: gene sets mined from supplementary tables of open-access papers
Resource: https://rummagene.com/

Labelled up (30):
- KDELR2 (KDEL endoplasmic reticulum protein retention receptor 2)
- ZFAND6 (zinc finger AN1-type containing 6)
- IL1B (interleukin 1 beta)
- TMEM208 (transmembrane protein 208)
- MARCKS (myristoylated alanine rich protein kinase C substrate)
- TMEM238 (transmembrane protein 238)
- WIPF3 (WAS/WASL interacting protein family member 3)
- RAB1A (RAB1A, member RAS oncogene family)
- CSF2 (colony stimulating factor 2)
- NCOA7 (nuclear receptor coactivator 7)
- RCAN1 (regulator of calcineurin 1)
- ZC3H12C (zinc finger CCCH-type containing 12C)
- DSTN (destrin, actin depolymerizing factor)
- LY75-CD302 (LY75-CD302 readthrough)
- LY75 (lymphocyte antigen 75)
- RAD21 (RAD21 cohesin complex component)
- TIFA (TRAF interacting protein with forkhead associated domain)
- WASL (WASP like actin nucleation promoting factor)
- ATP6V1G1 (ATPase H+ transporting V1 subunit G1)
- GSTP1 (glutathione S-transferase pi 1)
- MMD (monocyte to macrophage differentiation associated)
- SERF2 (small EDRK-rich factor 2)
- PMAIP1 (phorbol-12-myristate-13-acetate-induced protein 1)
- CST3 (cystatin C)
- SMIM22 (small integral membrane protein 22)
- CAMK2D (calcium/calmodulin dependent protein kinase II delta)
- PRR13 (proline rich 13)
- CMPK1 (cytidine/uridine monophosphate kinase 1)
- PERP (p53 apoptosis effector related to PMP22)
- RHOB (ras homolog family member B)

Study: PMC7553275
